DDX19B (Homo sapiens): relations recorded in curated interaction databases

DDX19B interacts with ABHD17A (BioGRID) [PMID 33961781]; ACOT6 (BioGRID) [PMID 33961781]; ACOX1 (BioGRID) [PMID 26186194]; ACP3 (BioGRID) [PMID 26186194]; ADAM7 (BioGRID) [PMID 33961781]; AHI1 (BioGRID) [PMID 29395067]; AICDA (BioGRID) [PMID 23277564]; AKR1B10 (IntAct/BioGRID) [PMID 26186194, 28514442]; ALOX15 (IntAct/BioGRID) [PMID 26186194, 28514442]; ALPI (IntAct/BioGRID) [PMID 28514442, 33961781]; ANXA1 (IntAct/BioGRID) [PMID 26186194, 28514442]; ANXA8 (IntAct/BioGRID) [PMID 26186194, 28514442]; APBA3 (BioGRID) [PMID 33961781]; APOA1 (IntAct/BioGRID) [PMID 26186194, 28514442]; APOBEC3A (IntAct/BioGRID) [PMID 28514442]; APP (BioGRID) [PMID 21832049]; ARF6 (IntAct) [PMID 17353931]; ARHGEF10L (IntAct/BioGRID) [PMID 32203420]; ARL11 (BioGRID) [PMID 33961781]; ARL4C (BioGRID) [PMID 33961781]; ARL4D (BioGRID) [PMID 33961781]; ARMC6 (BioGRID) [PMID 33961781]; ART3 (BioGRID) [PMID 26186194, 33961781]; ATP2A1 (BioGRID) [PMID 33961781]; ATXN7L1 (BioGRID) [PMID 33961781].
DDX19B interacts with B3GALT4 (IntAct/HPRD) [PMID 16169070]; BRD7 (BioGRID) [PMID 30940648]; BTLA (BioGRID) [PMID 33961781]; C1QA (BioGRID) [PMID 33961781]; C1QTNF9B (BioGRID) [PMID 33961781]; C3 (IntAct/BioGRID) [PMID 26186194, 28514442]; CA6 (BioGRID) [PMID 33961781]; CALML3 (IntAct/BioGRID) [PMID 26186194, 28514442]; CALML5 (IntAct/BioGRID) [PMID 26186194, 28514442]; CAPG (IntAct/BioGRID) [PMID 26186194, 28514442]; CBX5 (IntAct) [PMID 32814053]; CCL22 (BioGRID) [PMID 33961781]; CCM2 (IntAct/BioGRID) [PMID 28514442, 33961781]; CD300LB (BioGRID) [PMID 33961781]; CD79A (IntAct/BioGRID) [PMID 28514442, 33961781]; CDC5L (IntAct/BioGRID) [PMID 20467437]; CFB (IntAct/BioGRID) [PMID 26186194, 28514442]; CHM (IntAct) [PMID 19615732]; CLEC16A (BioGRID) [PMID 36538041]; CLEC4E (BioGRID) [PMID 33961781]; CLPB (BioGRID) [PMID 33961781]; CLTC (BioGRID) [PMID 35831314]; COIL (BioGRID) [PMID 34079125]; COPS5 (IntAct/BioGRID) [PMID 21145461]; CRABP2 (IntAct/BioGRID) [PMID 26186194, 28514442].
DDX19B interacts with CROT (BioGRID) [PMID 33961781]; CST11 (BioGRID) [PMID 33961781]; CST8 (BioGRID) [PMID 33961781]; CST9L (BioGRID) [PMID 33961781]; CSTF2 (BioGRID) [PMID 26344197]; CTAG1A (BioGRID) [PMID 33961781]; CTAG1B (BioGRID) [PMID 33961781]; CTAG2 (BioGRID) [PMID 33961781]; CTBP2 (BioGRID) [PMID 22863883]; CTIF (IntAct/BioGRID) [PMID 29395067, 32296183, 33961781]; CTSV (IntAct/BioGRID) [PMID 28514442]; CUL4A (BioGRID) [PMID 32235678]; CXCR4 (BioGRID) [PMID 33961781]; DCK (IntAct/BioGRID/HPRD) [PMID 16169070]; DDX19A (IntAct/BioGRID) [PMID 26186194, 28514442, 33961781]; DDX25 (BioGRID) [PMID 33961781]; DLC1 (BioGRID) [PMID 33961781]; DNM1L (BioGRID) [PMID 32877691]; DVL2 (BioGRID) [PMID 34299191]; EHD4 (BioGRID) [PMID 26186194]; EIF4G3 (BioGRID) [PMID 35780119]; ENSA (IntAct/BioGRID) [PMID 28514442]; EPPK1 (IntAct/BioGRID) [PMID 26186194, 28514442]; ESR2 (BioGRID) [PMID 29509190]; EVPL (IntAct/BioGRID) [PMID 26186194, 28514442].
DDX19B interacts with F12 (BioGRID) [PMID 33961781]; FAM174A (BioGRID) [PMID 33961781]; FBXW5 (BioGRID) [PMID 33961781]; FCGBP (IntAct/BioGRID) [PMID 26186194, 28514442]; FCN3 (BioGRID) [PMID 33961781]; FGA (IntAct/BioGRID) [PMID 26186194, 28514442]; FGB (IntAct/BioGRID) [PMID 26186194, 28514442]; FGG (IntAct/BioGRID) [PMID 26186194, 28514442]; GADD45A (BioGRID) [PMID 33961781]; GCAT (BioGRID) [PMID 33961781]; GLE1 (BioGRID) [PMID 29395067]; GLMP (BioGRID) [PMID 33961781]; GM2A (IntAct/BioGRID) [PMID 26186194, 28514442]; GML (BioGRID) [PMID 33961781]; GNAZ (BioGRID) [PMID 33961781]; GNG8 (BioGRID) [PMID 33961781]; GPBP1L1 (BioGRID) [PMID 33961781]; GPHA2 (BioGRID) [PMID 33961781]; GPR182 (BioGRID) [PMID 33961781]; GPR45 (BioGRID) [PMID 33961781]; GRIN2C (BioGRID) [PMID 33961781]; GSDMA (IntAct/BioGRID) [PMID 28514442]; GSN (BioGRID) [PMID 26186194]; H1-5 (IntAct/BioGRID) [PMID 28514442]; HAL (IntAct/BioGRID) [PMID 26186194, 28514442].
DDX19B interacts with HDAC4 (BioGRID) [PMID 27684187]; HLA-DQA1 (BioGRID) [PMID 26186194, 33961781]; HLA-DRA (IntAct/BioGRID) [PMID 26186194, 28514442]; HMOX1 (IntAct/BioGRID) [PMID 26186194, 28514442]; HOXB1 (BioGRID) [PMID 33961781]; HP (IntAct/BioGRID) [PMID 26186194, 28514442]; IGHG1 (IntAct) [PMID 28514442]; IGHG2 (IntAct) [PMID 28514442]; IGKC (IntAct) [PMID 28514442]; IGLL5 (IntAct/BioGRID) [PMID 26186194, 28514442]; IKBKG (IntAct/BioGRID) [PMID 20098747]; IL12RB1 (BioGRID) [PMID 33961781]; IL22RA2 (BioGRID) [PMID 33961781]; IL36RN (IntAct/BioGRID) [PMID 28514442]; INSYN2A (BioGRID) [PMID 33961781]; IQGAP1 (BioGRID) [PMID 26186194]; IRF9 (BioGRID) [PMID 33961781]; ISLR (BioGRID) [PMID 33961781]; ITLN1 (BioGRID) [PMID 33961781]; IVL (IntAct/BioGRID) [PMID 26186194, 28514442]; KIF25 (BioGRID) [PMID 33961781]; KLHDC2 (IntAct/BioGRID) [PMID 17353931]; KLK1 (BioGRID) [PMID 33961781]; KLK5 (BioGRID) [PMID 33961781]; KLK8 (BioGRID) [PMID 26186194, 33961781].
DDX19B interacts with KLRC1 (BioGRID) [PMID 33961781]; KLRC2 (BioGRID) [PMID 33961781]; L3HYPDH (BioGRID) [PMID 33961781]; LAMP2 (IntAct/BioGRID) [PMID 28514442, 33961781]; LARP1B (BioGRID) [PMID 29395067]; LCN2 (IntAct/BioGRID) [PMID 26186194, 28514442]; LCP1 (IntAct/BioGRID) [PMID 26186194, 28514442]; LGALS1 (IntAct/BioGRID) [PMID 26186194, 28514442]; LGALS7 (IntAct/BioGRID) [PMID 28514442, 33961781]; LGALS7B (IntAct/BioGRID) [PMID 28514442, 33961781]; LINC02875 (BioGRID) [PMID 33961781]; LRP1 (BioGRID) [PMID 33961781]; LRRK2 (IntAct) [PMID 31046837]; LTA (BioGRID) [PMID 33961781]; LTF (IntAct/BioGRID) [PMID 26186194, 28514442]; LY6H (BioGRID) [PMID 33961781]; LY86 (BioGRID) [PMID 33961781]; LY9 (BioGRID) [PMID 33961781]; LYPD4 (BioGRID) [PMID 33961781]; LYZL2 (BioGRID) [PMID 33961781]; MALSU1 (BioGRID) [PMID 33961781]; MFSD4A (BioGRID) [PMID 33961781]; MGARP (BioGRID) [PMID 33961781]; MIF4GD (IntAct/BioGRID) [PMID 23804756, 25416956, 29395067, 31515488, 32296183, 33961781]; MSMB (BioGRID) [PMID 33961781].
DDX19B interacts with MVP (IntAct/BioGRID) [PMID 26186194, 28514442]; NAGK (BioGRID) [PMID 26186194]; NARS1 (IntAct/BioGRID) [PMID 26186194, 28514442]; NAXD (BioGRID) [PMID 33961781]; NDRG2 (IntAct/BioGRID) [PMID 26186194, 28514442]; NDUFA4 (BioGRID) [PMID 33961781]; NPRL3 (BioGRID) [PMID 33961781]; NPTN (BioGRID) [PMID 33961781]; NR3C1 (BioGRID) [PMID 31182584]; NRBP1 (BioGRID) [PMID 33961781]; NSUN5P1 (BioGRID) [PMID 33961781]; NUBP2 (BioGRID) [PMID 33961781]; NUP155 (BioGRID) [PMID 34079125]; NUP214 (IntAct/DIP/BioGRID/HPRD) [PMID 10428971, 19208808, 19219046, 29395067]; NUP35 (BioGRID) [PMID 24927568]; NUP42 (BioGRID) [PMID 29395067]; NUP54 (BioGRID) [PMID 29395067]; NUP62 (BioGRID) [PMID 29395067]; NUP88 (BioGRID) [PMID 29395067]; ORM1 (IntAct/BioGRID) [PMID 26186194, 28514442]; OSTM1 (BioGRID) [PMID 33961781]; OXCT2 (BioGRID) [PMID 33961781]; PAEP (BioGRID) [PMID 33961781]; PAIP1 (BioGRID) [PMID 29395067]; PIK3C3 (BioGRID) [PMID 29395067].
DDX19B interacts with PKM (IntAct/BioGRID) [PMID 28514442]; PLEC (IntAct/BioGRID) [PMID 26186194, 28514442]; PLEKHA4 (BioGRID) [PMID 31091453]; POF1B (IntAct/BioGRID) [PMID 26186194, 28514442]; POT1 (IntAct/BioGRID) [PMID 21044950]; PPL (IntAct/BioGRID) [PMID 26186194, 28514442]; PPP2R5A (BioGRID) [PMID 26186194, 28514442]; PPP2R5B (BioGRID) [PMID 26186194, 28514442]; PRPH (BioGRID) [PMID 34079125]; PRPSAP1 (IntAct/HPRD) [PMID 16169070]; PRSS22 (BioGRID) [PMID 33961781]; PSMD10 (BioGRID) [PMID 26186194, 28514442]; PSME1 (IntAct/BioGRID) [PMID 26186194, 28514442]; PTCH1 (BioGRID) [PMID 26186194, 33961781]; RAB2B (IntAct/BioGRID) [PMID 28514442]; RAB33A (BioGRID) [PMID 33961781]; RAB5A (BioGRID) [PMID 26186194]; RACK1 (IntAct/BioGRID/HPRD) [PMID 16169070]; RAE1 (BioGRID) [PMID 19615732]; RAMP3 (BioGRID) [PMID 33961781]; RHOF (BioGRID) [PMID 33961781]; RHOT2 (BioGRID) [PMID 33961781]; RMC1 (IntAct/BioGRID) [PMID 33144569]; RNASE7 (IntAct/BioGRID) [PMID 26186194, 28514442]; RPS15A (BioGRID) [PMID 29395067].
DDX19B interacts with RRM2 (BioGRID) [PMID 26344197]; RTBDN (BioGRID) [PMID 26186194, 33961781]; RWDD2B (IntAct/HPRD) [PMID 16169070]; S100A7 (BioGRID) [PMID 26186194]; S100A9 (IntAct/BioGRID) [PMID 28514442]; SAP18 (IntAct) [PMID 17353931]; SCLT1 (IntAct/BioGRID) [PMID 26638075]; SEPHS1 (BioGRID) [PMID 35831314]; SERPINA1 (IntAct/BioGRID) [PMID 26186194, 28514442]; SERPINA3 (IntAct/BioGRID) [PMID 26186194, 28514442]; SERPINB1 (IntAct/BioGRID) [PMID 26186194, 28514442]; SERPINB2 (IntAct/BioGRID) [PMID 26186194, 28514442]; SERPINB3 (IntAct/BioGRID) [PMID 26186194, 28514442]; SERPINB4 (IntAct/BioGRID) [PMID 26186194, 28514442]; SERPINB5 (IntAct/BioGRID) [PMID 26186194, 28514442]; SERPINB7 (IntAct/BioGRID) [PMID 26186194, 28514442]; SFTPA2 (BioGRID) [PMID 33961781]; SH3BGRL (IntAct/BioGRID) [PMID 31980649]; SHC1 (BioGRID) [PMID 33961781]; SKP1 (IntAct/HPRD) [PMID 16169070]; SLC18A2 (BioGRID) [PMID 33961781]; SLC22A2 (BioGRID) [PMID 33961781]; SLC39A9 (BioGRID) [PMID 33961781]; SNW1 (IntAct/BioGRID) [PMID 20467437]; SNX21 (BioGRID) [PMID 33961781].
DDX19B interacts with STAT3 (IntAct/BioGRID) [PMID 26186194, 28514442]; SULT2B1 (IntAct/BioGRID) [PMID 26186194, 28514442]; TDRD7 (BioGRID) [PMID 29395067]; TERF1 (IntAct/BioGRID) [PMID 21044950]; TF (IntAct/BioGRID) [PMID 26186194, 28514442]; TGFBR2 (IntAct) [PMID 32814053]; TGM1 (IntAct/BioGRID) [PMID 26186194, 28514442]; TMEM183A (BioGRID) [PMID 33961781]; TMEM25 (BioGRID) [PMID 33961781]; TMPRSS5 (BioGRID) [PMID 33961781]; TNF (BioGRID) [PMID 26186194, 33961781]; TNS2 (BioGRID) [PMID 33961781]; TOP3B (BioGRID) [PMID 29395067]; TREX2 (IntAct/BioGRID) [PMID 26186194, 28514442]; TRIM11 (BioGRID) [PMID 33961781]; TRIM25 (IntAct/BioGRID) [PMID 26186194, 28514442]; TRIM28 (BioGRID) [PMID 29955894]; TRIM29 (IntAct/BioGRID) [PMID 26186194, 28514442]; TRIM67 (BioGRID) [PMID 36215168]; TYMP (IntAct/BioGRID) [PMID 26186194, 28514442]; UBC (BioGRID) [PMID 28190767]; UPK3B (BioGRID) [PMID 33961781]; UQCRFS1 (BioGRID) [PMID 33961781]; USP11 (IntAct/BioGRID) [PMID 26496610]; VPS50 (IntAct/BioGRID) [PMID 26496610].
DDX19B interacts with VWA2 (BioGRID) [PMID 33961781]; XPO1 (BioGRID) [PMID 26344197]; XPO7 (IntAct/BioGRID/HPRD) [PMID 16169070]; YWHAG (IntAct/BioGRID) [PMID 36931259]; ZDHHC5 (IntAct) [PMID 31402609]; ZNF174 (BioGRID) [PMID 33961781].